Organism: Homo sapiens
Source: Gene Ontology annotations
Aspect: biological process
Evidence codes: IDA direct assay; IMP mutant phenotype; ISS sequence or structural similarity

Genes annotated directly (6):
- RAB20 (RAB20, member RAS oncogene family): involved in, IMP PMID:21255211
- RAB38 (RAB38, member RAS oncogene family): involved in, IMP PMID:21255211
- RAB39A (RAB39A, member RAS oncogene family): involved in, IMP PMID:21255211
- RAB7A (RAB7A, member RAS oncogene family): involved in, IMP PMID:21255211
- SLAMF8 (SLAM family member 8): acts upstream of or within, ISS
- SLC4A7 (solute carrier family 4 member 7): involved in, IDA PMID:29779931

GO term: phagosome acidification
Any process that reduces the pH of the phagosome, corresponding to an increase in hydrogen ion concentration.
Identifier: GO:0090383
Synonyms: phagosomal acidification
Parent terms: is a intracellular pH reduction; part of phagosome maturation
